Transcription factor: NEUROD1 (neuronal differentiation 1)
Species: Homo sapiens
Database: ChEA3 tissue library, fibroblast
Content: genes co-expressed with the factor in samples of this tissue

Co-expressed genes (300):
RPGRIP1, CD47, WNT3, MARVELD2, FGF8, AC073055.2, RAD54L2, RP11-93O17.2, ERCC4, CHST5, PAK3, GPR85, AHDC1, PAX5, SYT14, RP11-43P5.1, RUNX3, CACNG2, RP11-113I24.1, CT476828.21, CT476828.5, PDGFA, RNASEH2B, KIAA1210, CNKSR2,
SRCIN1, BCDIN3D, RP11-354K4.1, DCUN1D3, ADH6, ZNF100, RP11-473P24.2, SPATA31D5P, RP5-994D16.11, PTGIR, TIAL1, NLGN3, GRIN2A, C3P1, NWD2, TNFRSF13C, MYOG, EFR3B, KLF2P4, PPM1N, TTC7B, LRRC37A, DSPP, TIMM50, DEFB132,
KCNJ3, DUX4L19, FGF18, MROH4P, OR6C2, OR5H1, USP17L7, AC009299.4, HMGN1P14, CT476828.20, TEKT1, CRISP1, TCP10L2, ZNF652, PCDH9, SULT1A1, MYO9A, C10orf67, REXO1L3P, NLRP6, ECM1P1, RP11-49K24.9, CDC27P1, LOXHD1, MIA2,
TOX4, TRIM41, RAD51C, PGBD4, ARID3A, SHOX, SENP2, ANKS1B, ZNF333, KCNJ1, FOXD4L5, ZNF804B, CYP2C19, CST9, ZNF578, RPSAP34, MIOXP1, CCR4, LACTBL1, BPIFB6, AC068042.1, DNASE1, TRPM4, PCDH17, PCDHB1,
USP49, PRLHR, NMD3, C16orf54, SLITRK4, FBXL17, TLR12P, ELAVL3, AL513523.1, AL513523.2, CNR2, HAUS5, AC004899.3, VAMP2, CDKAL1, VN1R36P, UBTFL9, AC068279.3, GRIN2B, OR5BL1P, APOA5, NXF4, MTHFD2P1, MARVELD3, FMR1,
ZNF268, MTND4P31, ZNF70, GRM3, CPNE6, ATP7A, CTD-2369P2.10, RP11-321E2.2, ITGAX, BMP6P1, OR5K3, LLNLF-187D8.1, CTSLP2, NLRP2B, OR8C1P, MAFF, SDC3, FAM110B, TRPC2, STRIP2, CELF4, SCUBE1, SPATA31E2P, DAW1, CCER1,
RBMXL3, PUDPP3, RP11-813B8.1, DNAI2, LANCL3, GPR35, DPP6, HIF3A, RP11-261B23.2, BTBD9, ZNF26, AQP12B, SLITRK5, MON1B, EIF4A3P1, PDE11A, ITIH6, DUX4L26, FAM184B, U2AF1L4, MGAT4D, SERPINA7, RP11-111A24.2, COL19A1, ABC7-42418200C9.1,
PLEKHA3, ZDHHC15, ROCK1P1, SLC6A5, GPATCH2, CAMK2B, CASR, FADS3, NATP, UMOD, TRIM72, OR10J9P, LL22NC03-88E1.17, OR10D5P, OR5B19P, USP17L11, GPR42, APOC2, PCNX2, RCBTB2P1, PPARA, H2BC26, CES3, SSX6P, VCX3A,
RP11-308D16.2, RAB12, CSMD1, LPA, CICP20, C18orf63, CICP11, LTB4R, ZNF397, AQP2, ZSWIM1, OR8G2P, REXO1L1P, CADPS, ZNF541, P2RY10BP, SIGLEC12, LCN8, SPATA17, USP17L6P, AC005758.1, RHD, PDYN, OR4E1, PRCP,
HSD3BP2, CR392000.1, RALYL, NBPF4, GPLD1, GRK1, RPS6KA6, REXO1L5P, RP11-536C10.10, DUX4L17, ARHGEF26, SPATA4, CFAP157, NTF6G, GSX1, KLHL30, FAM90A12, RP11-314A15.3, ACTG1P22, SLC66A2P1, KRTAP21-1, GDPGP1, AC083899.1, DENND4A, NF1P9,
KCNA6, TRIM53AP, KCNJ15, OR5BR1P, RP11-54P19.1, RP11-334E6.2, CH507-254M2.4, RP11-815J4.5, OR6P1, KRT125P, CADM2, USF1, KRTAP9-12P, PAX1, CH17-128G5.1, MTND1P5, CETN1, RP11-59D5__B.3, TRBV7-8, MPZL3, ZNF705G, RP11-216M21.9, PPP4R3C, EMP2, CA5AP1,
FAM90A15, RP11-795A2.2, RP13-146A14.1, BTBD7P1, OR2Z1, MAP3K19, TRIM64B, PARD6B, SLC6A7, PRRT2, MROH5, CCNC, KRTAP6-3, TRIM51HP, TLX1, ACTL9, OTP, TBC1D3B, ADNP, CENPIP1, KCNMB1, SUPT20HL2, ABC9-43961700F1.1, RP11-375N15.1, OR51S1
